# GOBP_REGULATION_OF_STRESS_ACTIVATED_PROTEIN_KINASE_SIGNALING_CASCADE

Organism: Homo sapiens
Source: MSigDB 2026.2.Hs, GO biological process

regulation of stress-activated protein kinase signaling cascade

Members (34):
ARL6IP5, CARD9, CD36, EIF2AK2, FAS, FOXM1, FOXO1, GSTP1, IGBP1, IGFBP6, IL26, INAVA, KLHDC10, MAP2K1, MAP2K2, MAP3K20, MAPK1, MAPK3, MAPK8IP2, MID1, MYC, NBR1, NOD2, PAGE4, PDCD10,
PPIA, QARS1, SCIMP, SEMA4C, STK25, TAOK1, TAOK2, TAOK3, TGFB2

Exact source: GO:0070302
